disulfiram
Homo sapiens, DSigDB

Evidence: text mining of abstracts

Genes named with it (5):
- AKR1B1 (aldo-keto reductase family 1 member B): PMID 23451094, 23451094, 20056735, 21533996, 23251544, 21208769
- ALDH1B1 (aldehyde dehydrogenase 1 family member B1): PMID 24194908, 24117666, 23874276, 21919341, 23201460, 20082270
- CLLS2 (Disrupted in B-cell neoplasia): PMID 22237610, 20201810, 24724887, 20083479, 22906516
- CYGB (cytoglobin): PMID 21910053, 22534656, 23891816, 23353841, 21915887
- CYP2C8 (cytochrome P450 family 2 subfamily C member 8): PMID 20826547, 20470765, 23363738, 21915887, 21915887, 21915887
